Structure: MSpaapaa
Species: Caenorhabditis elegans
Database: WormBase anatomy annotations
Description: embryonic cell
Identifier: WBbt:0006032
Parent terms: is a embryonic cell

Genes expressed here (2):
- egl-18 (Putative transcription factor egl-18): WBPaper00004833
- elt-6 (Transcription factor elt-6): WBPaper00004833

Genes expressed here: WBPaper00040986 (4):
- ceh-41 (Homeobox domain-containing protein)
- lin-26 (Transcription factor lin-26)
- myrf-2 (Myelin regulatory factor homolog 2, N-terminal)
- R144.3 (C2H2-type domain-containing protein)

Genes expressed here: enriched, WBPaper00061340 (300):
F54E7.9, lys-10, drsh-1, ran-2, fask-1, F40G9.5, F26D2.16, spd-2, homt-1, Y17G7B.3, F28B4.4, erl-1, npr-25, rom-5, uev-3, hosl-1, zipt-7.2, erh-2, F28F9.2, egl-44, coh-4, Y53F4B.62, ten-1, ZK899.2, cyk-1,
nop-1, hmg-1.1, T20G5.8, C06E1.1, hil-2, Y17G9B.11, F34D10.9, F13E9.11, T02E9.5, hcp-2, swsn-6, C05B5.4, metl-2, rae-1, sas-5, pdi-6, tebp-1, ani-1, K04G7.1, cdl-1, F09G2.8, lido-10, npp-16, mis-12, pcaf-1,
Y82E9BR.17, aat-8, tsp-9, enpl-1, bub-3, oac-46, atz-1, T16A1.10, Y45G5AM.7, Y53F4B.9, skr-21, R07B1.9, C05B5.11, fbxb-37, skr-19, lem-4, cpf-1, EEED8.2, F33H2.6, Y51H7C.15, nhr-38, R05D3.8, JC8.4, ceh-34, amx-1,
mdt-4, mom-4, fbxa-3, F56A8.5, Y37E3.30, C47D12.4, ngn-1, nlr-1, F44B9.5, hmg-1.2, C14B9.2, C24H12.1, zyg-1, srh-271, lars-2, pdi-1, lam-1, gip-1, T05H10.4, Y94H6A.3, tag-52, ced-8, glit-1, his-24, C09G4.4,
F35C11.6, D1022.4, acr-17, gon-4, fbxa-154, cmt-1, C26C6.6, tpxl-1, clsp-1, skpt-1, F40G9.15, tmed-13, csc-1, Y116A8C.29, igcm-3, thk-1, air-1, hpo-12, C40A11.2, F26E4.7, spig-12, ctf-8, hil-3, T28B8.1, hira-1,
mat-3, fbxb-77, T28H10.1, F26F4.6, swsn-2.2, knl-3, pqn-59, F28H1.5, Y46G5A.8, C40A11.4, Y51H4A.1, srlf-24, xpf-1, inx-2, Y34D9A.3, Y82E9BR.1, scc-1, snpc-3.4, rsa-2, ttr-54, set-3, C14B1.2, fmil-1, T25E12.6, ergi-1,
lin-53, lam-3, klp-19, ttll-5, Y104H12D.2, F57G12.1, rsd-6, rba-1, Y71F9AL.6, orc-2, snr-3, pha-4, col-176, ekl-6, wdr-48, cest-17, fbxc-51, Y75D11A.3, C48D1.1, cdk-1, F21D9.1, eri-1, zen-4, his-32, C50B8.4,
tbx-7, smc-4, tim-1, rmif-2, T28C6.5, jmjd-3.2, cya-1, zag-1, ttbk-3, C34C12.2, pax-1, F22B5.6, knl-2, dnj-27, rad-54.L, fbxb-66, T09B4.6, rfc-3, T04F8.9, citk-1, hlh-14, C17E7.9, flh-1, ensh-1, cam-1,
T04H1.5, eya-1, his-4, ttx-1, D1007.8, Y53F4B.20, T25B2.1, glo-4, bath-10, T10E9.1, cpn-1, ula-1, C24F3.2, bath-38, polk-1, pac-1, ced-11, skr-20, C01A2.1, fbxb-38, kbp-2, F31D5.6, Y47G6A.31, ceh-32, sknr-1,
C40A11.6, ctf-18, C03H12.1, Y17D7C.6, dct-1, cav-1, pgp-4, F56A8.4, F32D1.3, mob-1, cyk-3, Y69A2AR.28, Y41D4A.3, dscc-1, gcna-1, sas-4, F39B2.3, Y54G11A.2, T28C6.10, lem-3, asp-4, F22D3.5, sto-1, rfk-1, chaf-2,
let-418, cdk-4, set-12, W04H10.2, hpl-2, mcm-7, T02E9.6, ins-2, C14B1.3, Y57G11C.14, ces-1, C50F4.6, JC8.7, eat-20, duxl-1, his-6, hcp-6, fbxb-78, smf-1, M163.8, skp-1, ate-1, fbxc-34, C45B11.6, ceh-53,
oac-55, AH9.3, Y75B8A.18, nep-15, uev-1, W10D9.1, smo-1, F47G9.6, png-1, grl-11, ptrg-1, Y51H7C.10, prp-38, ztf-11, dph-1, Y66D12A.7, R01B10.2, R02F2.1, tiar-2, Y48G8AL.13, ceh-51, ify-1, sws-1, F40G9.6, cutl-18
